# Ornithine aminotransferase deficiency

Organism: Homo sapiens
Source: Enrichr library Rare Diseases AutoRIF ARCHS4 Predictions
Set type: genes associated with a disease
Resource: https://amp.pharm.mssm.edu/geneshot/

Genes (200):
LRP5, CREB3L3, PCK2, SLC27A2, MAT1A, POR, SHMT1, ABCB4, NR1I2, CLUH, RP5-966M1.6, KHK, FTCD, FGA, HPD, CFHR4, MTARC2, P4HB, UGT1A4, CFHR2, SLC38A3, TMEM63B, ALDH4A1, APOC3, SERPINF2,
PC, CYP2C18, AADAC, ESRRA, SELENOP, EPHX1, EPS8L2, ASL, CFB, CYP8B1, NFE2L1, UGT2B4, C3P1, SLCO1B1, C4B, ACOX2, SLC25A47, ATRN, ARHGEF16, HAO2, UROC1, ENTPD5, CERS2, PLGLB2, PGLYRP2,
F9, ADH1A, CDC42BPB, LRRC59, F7, RUSF1, ADIPOR2, ADH4, C5, CYP4A22, SLC2A2, C2, ARG1, APOH, TDO2, CYP2D6, CYP4A11, MGAT4B, SLC28A1, PCK1, ZDHHC5, ITIH1, SERPINC1, MST1, GCN1,
GJB1, APOC1, CFHR3, FGL1, INTS1, PLCB3, ITIH3, GLUD1, ABCG8, MLEC, ADH1C, AKT1, EIF3B, RP4-608O15.3, SEPHS2, SLC39A7, HAO1, TMPRSS6, PAH, BAAT, C3, SERPINA4, NR1H4, AFM, DPYS,
INF2, UGT2B10, RP11-400G3.5, CYP2J2, ORM2, PCYT2, TF, MAOB, VTN, SEC61A1, C8B, ORM1, SMG5, TAOK2, HGFAC, HPX, MTND4P20, ACADVL, APOA5, FGG, UGT2B7, CYP4F12, HP, F13B, A1CF,
CES2, F11, PLG, KNG1, CFHR5, SLC39A14, GYS2, C4BPA, INHBC, GANAB, ACSM2B, AKR1C4, ALB, SURF4, MBL2, APOC2, CPB2, F2, F12, CYP2C8, SDF4, HGD, PROC, CFH, AGXT,
ITIH4, AMBP, ANG, ADH6, HPR, EIF4G1, PON1, GPT, SLC22A7, SLC4A2, GNMT, OTC, LPA, UPF1, C9, APH1A, NOP9, ANGPTL3, ASGR2, APCS, AOX1, SUPT6H, CYP2C9, HSD17B6, TSKU,
ACSM5, CYP2E1, NAT2, CYP4F2, SLC22A1, HPN, MOGS, GLYCTK, SAA4, BHMT2, NUCB1, PRODH2, AGXT2, FGB, APOC4-APOC2, G6PC1, C8A, SEC16B, RRBP1, LDHD, ACOT12, C4A, SERPINA1, HDLBP, C6
